Set: cardiac neuron development (GO:0060959)
Species: Danio rerio
Database: FishEnrichr library GO Biological Process GeneRIF Predicted zscore
Set type: genes predicted for the term from their co-expression with genes already linked to it

Genes (116):
ahctf1 akap12b akt2 anln apela arf5 asb11 aspm asz1 atp2b1a aurka aurkb avd axin1 bmb bmp15 brca2 caprin2 ccnd1 ccne1 cdc25b cdh1 cdk2 cdt1 cenpw
chd8 cnot8 cnp ctcf ctnna1 ctnnb2 ctsba cyp11a1.1 ddx27 ddx39ab desi2 dkc1 dtl dvl2 eif4ebp3l elavl1a elavl2 esco2 ezh2 fbl foxh1 gapdh gdf3 gdf9 gspt1l
hcfc1a hdac1 heatr1 hells hmmr irag2 itga5 jmjd6 lmo7b mapk14a med12 metap2b micall2a micall2b mthfd1b nanog ncapd2 ncaph ninl nipblb nolc1 nucleolin pak4 pcna pias4a
pip5k1aa plk1 plrg1 polm polr1c pou5f3 prmt6 rac1a racgap1 rarab rbpja rock2a ror2 ruvbl1 ruvbl2 ryk sae1 sall4 sass6 selenoh slc43a1a smad5 smarca4a smyd5 snai1a
snu13b sox11b sox19a sox3 ssrp1a tbp tbx16 tdgf1 tjp3 tnpo2a tor1 ttk uhrf1 unga utp25 vrtn
